GO term: DNA polymerase complex
Species: Canis lupus familiaris
Database: Gene Ontology annotations
Description: A protein complex that possesses DNA polymerase activity and is involved in template directed synthesis of DNA.
Identifier: GO:0042575
Parent terms: is a transferase complex, transferring phosphorus-containing groups; is a intracellular protein-containing complex
Child terms with annotated genes: alpha DNA polymerase:primase complex (5); gamma DNA polymerase complex (2); epsilon DNA polymerase complex (4); zeta DNA polymerase complex (3); delta DNA polymerase complex (4)
Aspect: cellular component
Evidence codes: IEA electronic annotation

Genes annotated directly (1):
- POLD2 (DNA polymerase delta 2, accessory subunit): part of, IEA

Further genes annotated to more specific terms (16):
- A0A8I3PSC0
- MAD2L2 (mitotic arrest deficient 2 like 2)
- POLA1 (DNA polymerase alpha 1, catalytic subunit)
- POLA2 (DNA polymerase alpha 2, accessory subunit)
- POLD3 (DNA polymerase delta 3, accessory subunit)
- POLD4 (DNA polymerase delta 4, accessory subunit)
- POLE (DNA polymerase epsilon, catalytic subunit)
- POLE2 (DNA polymerase epsilon 2, accessory subunit)
- POLE3 (DNA polymerase epsilon 3, accessory subunit)
- POLE4 (DNA polymerase epsilon 4, accessory subunit)
- POLG (DNA polymerase gamma, catalytic subunit)
- POLG2 (DNA polymerase gamma 2, accessory subunit)
- PRIM1 (DNA primase subunit 1)
- PRIM2 (DNA primase subunit 2)
- REV3L (REV3 like, DNA directed polymerase zeta catalytic subunit)
- TWNK (twinkle mtDNA helicase)
